Organism: Danio rerio
Source: Alliance of Genome Resources disease annotations
Evidence codes: IEA electronic annotation

Associated genes (1):
- nup133 (nucleoporin 133): implicated via orthology, IEA based on NUP133 (Hsa)

Disease: Galloway-Mowat syndrome 8
A Galloway-Mowat syndrome characterized by impaired psychomotor development, poor overall growth with microcephaly, and early-onset progressive nephrotic syndrome associated with focal segmental glomerulosclerosis on renal biopsy that has material basis in homozygous mutation in the NUP133 gene on chromosome 1q42.
Identifier: DOID:0061291
Synonyms: GAMOS8
Parent terms: is a autosomal recessive disease; is a Galloway-Mowat syndrome
